# abnormal retina ganglion layer morphology

Organism: Mus musculus
Source: Mouse Genome Informatics, Mammalian Phenotype annotations of single-gene genotypes

any structural anomaly of the innermost nuclear layer of the retina, which contains neurons that project axons through the optic nerve to the brain

Genes whose perturbation gives this phenotype (27):
- Scrib (scribbled planar cell polarity): Scrib<Crc>/Scrib<Crc> PMID:10862153
- Tyr (tyrosinase): Tyr<c-2J>/Tyr<c-2J> PMID:12040030
- Dscam (DS cell adhesion molecule): Dscam<del17>/Dscam<del17> PMID:19945391; Dscam<2J>/Dscam<2J> PMID:23300735
- Mp (micropinna microphthalmia): Mp/Mp PMID:24348270
- Dscaml1 (DS cell adhesion molecule like 1): Dscaml1<Gt(CC0772)Wtsi>/Dscaml1<Gt(CC0772)Wtsi> PMID:19945391
- Six6 (sine oculis-related homeobox 6): Six6<tm1Rsd>/Six6<tm1Rsd> PMID:12130660
- Rorb (RAR-related orphan receptor beta): Rorb<hstp>/Rorb<hstp>
- Slc1a3 (solute carrier family 1 (glial high affinity glutamate transporter), member 3): Slc1a3<tm1Kta>/Slc1a3<tm1Kta> PMID:17607354
- Gas1 (growth arrest specific 1): Gas1<tm1Fan>/Gas1<tm1Fan> PMID:11456441
- Sod1 (superoxide dismutase 1, soluble): Sod1<tm1Leb>/Sod1<tm1Leb> PMID:21421868
- Ins2 (insulin II): Ins2<Akita>/Ins2<+> PMID:15914643
- Atoh7 (atonal bHLH transcription factor 7): Atoh7<tm1Gla>/Atoh7<tm1Gla> PMID:11493566
- Alcam (activated leukocyte cell adhesion molecule): Alcam<tm1Jawe>/Alcam<tm1Jawe> PMID:15345243
- Rpl24 (ribosomal protein L24): Rpl24<Bst>/Rpl24<+> PMID:15289434
- Tenm2 (teneurin transmembrane protein 2): Tenm2<tm1Cal>/Tenm2<tm1Cal> PMID:23884953
- Adrb2 (adrenergic receptor, beta 2): Adrb2<tm1Bkk>/Adrb2<tm1Bkk> PMID:23894672
- Nr2e1 (nuclear receptor subfamily 2, group E, member 1): Nr2e1<frc>/Nr2e1<frc> PMID:11997145; Nr2e1<tm1Rtyu>/Nr2e1<tm1Rtyu> PMID:10706625
- Gjd2 (gap junction protein, delta 2): Gjd2<tm1Kwi>/Gjd2<tm1Kwi> PMID:15791644
- Large1 (LARGE xylosyl- and glucuronyltransferase 1): Large1<vls>/Large1<vls> PMID:16111892
- Barhl2 (BarH like homeobox 2): Barhl2<tm1Gan>/Barhl2<tm1Gan> PMID:19339595
- Neurod1 (neurogenic differentiation 1): Neurod1<tm1.1(Atoh7)Whk>/Neurod1<tm1.1(Atoh7)Whk> PMID:23293286
- Pax6 (paired box 6): Pax6<1Jrt>/Pax6<+>
- Cdkn2a (cyclin dependent kinase inhibitor 2A): Cdkn2a<tm1Cjs>/Cdkn2a<tm1Cjs> PMID:11891301
- Aspa (aspartoacylase): Aspa<tm1Mata>/Aspa<tm1Mata> PMID:10894262
- Fkrp (fukutin related protein): Fkrp<tm1Itl>/Fkrp<tm1Itl> PMID:20675713
- Hs6st1 (heparan sulfate 6-O-sulfotransferase 1): Hs6st1<Gt(betageo)1Tprt>/Hs6st1<Gt(betageo)1Tprt> PMID:16807321
- Cln3 (CLN3 lysosomal/endosomal transmembrane protein, battenin): Cln3<tm1Nbm>/Cln3<tm1Nbm> PMID:15326100

Further genes annotated to more specific terms (72):
- Gdf11 (growth differentiation factor 11)
- Ngfr (nerve growth factor receptor (TNFR superfamily, member 16))
- Gucy1a1 (guanylate cyclase 1, soluble, alpha 1)
- Opa1 (OPA1, mitochondrial dynamin like GTPase)
- Lgr4 (leucine-rich repeat-containing G protein-coupled receptor 4)
- Aifm1 (apoptosis-inducing factor, mitochondrion-associated 1)
- Foxn4 (forkhead box N4)
- Trim2 (tripartite motif-containing 2)
- Hr (Hr, lysine demethylase and nuclear receptor corepressor)
- Hs2st1 (heparan sulfate 2-O-sulfotransferase 1)
- Ntrk3 (neurotrophic tyrosine kinase, receptor, type 3)
- Ppt1 (palmitoyl-protein thioesterase 1)
- Asic3 (acid-sensing ion channel 3)
- Fat3 (FAT atypical cadherin 3)
- Elp1 (elongator complex protein 1)
- Bcl2 (B cell leukemia/lymphoma 2)
- Amigo2 (adhesion molecule with Ig like domain 2)
- Ncam1 (neural cell adhesion molecule 1)
- Bcar3 (breast cancer anti-estrogen resistance 3)
- Cacna1f (calcium channel, voltage-dependent, alpha 1F subunit)
- Pax2 (paired box 2)
- Sh3pxd2b (SH3 and PX domains 2B)
- Prickle3 (prickle planar cell polarity protein 3)
- Pdgfrb (platelet derived growth factor receptor, beta polypeptide)
- egl2
- Plxna4 (plexin A4)
- Fasl (Fas ligand)
- Pomgnt1 (protein O-linked mannose beta 1,2-N-acetylglucosaminyltransferase)
- Optn (optineurin)
- Pde6b (phosphodiesterase 6B, cGMP, rod receptor, beta polypeptide)
- Smoc1 (SPARC related modular calcium binding 1)
- cpfl7
- mt-Nd6 (NADH dehydrogenase 6, mitochondrial)
- Bmpr1b (bone morphogenetic protein receptor, type 1B)
- Slc1a1 (solute carrier family 1 (neuronal/epithelial high affinity glutamate transporter, system Xag), member 1)
- Bmp4 (bone morphogenetic protein 4)
- Col4a1 (collagen, type IV, alpha 1)
- Panx1 (pannexin 1)
- Ptpn13 (protein tyrosine phosphatase, non-receptor type 13)
- Rbp4 (retinol binding protein 4, plasma)
- Grn (granulin)
- Opa3 (optic atrophy 3)
- Mettl23 (methyltransferase like 23)
- Pdcd1 (programmed cell death 1)
- Wld (wallerian degeneration)
- Mtnr1a (melatonin receptor 1A)
- Slc25a46 (solute carrier family 25, member 46)
- Ccnd1 (cyclin D1)
- Ndp (Norrie disease (pseudoglioma) (human))
- L1cam (L1 cell adhesion molecule)
- Fst (follistatin)
- Sort1 (sortilin 1)
- Tfap2a (transcription factor AP-2, alpha)
- Otx2 (orthodenticle homeobox 2)
- Prss56 (serine protease 56)
- Igfbp3 (insulin-like growth factor binding protein 3)
- Vsx2 (visual system homeobox 2)
- Ptprf (protein tyrosine phosphatase receptor type F)
- Lama1 (laminin, alpha 1)
- Opn4 (opsin 4 (melanopsin))
- Ntrk2 (neurotrophic tyrosine kinase, receptor, type 2)
- Nr1h2 (nuclear receptor subfamily 1, group H, member 2)
- Cerkl (ceramide kinase-like)
- Ptf1a (pancreas specific transcription factor, 1a)
- Pou4f2 (POU domain, class 4, transcription factor 2)
- Serpinf1 (serine (or cysteine) peptidase inhibitor, clade F, member 1)
- E2f1 (E2F transcription factor 1)
- Pxdn (peroxidasin)
- Sema6a (sema domain, transmembrane domain (TM), and cytoplasmic domain, (semaphorin) 6A)
- Vax2 (ventral anterior homeobox 2)
- Hcar1 (hydrocarboxylic acid receptor 1)
- Lrp5 (low density lipoprotein receptor-related protein 5)

Identifier: MP:0005241
Synonyms: abnormal retina GCL morphology; abnormal retinal ganglion cell layer; abnormal retinal ganglion layer morphology; abnormal retinal GCL morphology
Parent terms: is a abnormal retina neuronal layer morphology
Child terms with annotated genes: abnormal retina ganglion cell morphology (73); thin retina ganglion layer (15); thick retina ganglion layer (4); disorganized retina ganglion layer (5); absent retina ganglion layer (2)
